# acetaminophen

Organism: Homo sapiens
Source: DSigDB
Evidence: text mining of abstracts

Genes named with it (159):
- AATF: PMID 23971118, 23971117, 19784758, 23158860, 20493179, 20493179
- ABCA1: PMID 24492462, 22107450, 22107450, 23583805, 22124574, 19931551
- ABCC3: PMID 19889793, 19889793, 23766864, 23766864, 22524730, 22524730
- ABCG2: PMID 24847282, 24796860, 21241071, 21645015, 24631341, 19782739
- ACE: PMID 24188292, 23960778, 21803725, 21952604, 22752270, 23092442
- ACHE: PMID 22260304, 22295190, 24182083, 22321336, 24577912, 24118796
- ACKR5: PMID 23164227, 23758369, 24991758, 23569826, 24964013, 23467679
- ACTA1: PMID 23080157, 23568330, 21822716, 23886943, 23581635, 22865553
- AKR1B1 (aldo-keto reductase family 1 member B): PMID 22755658, 24533894, 23650030, 23912471, 21701643, 22340121
- ALB: PMID 24758938, 22547184, 19725841, 20837398, 23728527, 24126646
- ARCN1: PMID 22536581, 21783353, 23922836, 23866784, 24638630, 24638583
- ARSA (arylsulfatase A): PMID 22008309, 23134966, 24337532, 21466569, 24223365, 20705642
- ASRGL1: PMID 23569745, 24991758, 22547184, 24250580, 20166895, 22920575
- ATM: PMID 21466569, 23624663, 24927134, 20648003, 23925941
- ATP1A3: PMID 19931643, 20191434, 21600301, 20193964, 25016263, 24149071
- ATP8A2 (ATPase phospholipid transporting 8A2): PMID 21187133, 23437706, 20510877, 23583805, 24878114, 20237828
- AURKB: PMID 24498286, 24910983, 22730078, 20082487, 24007882, 24007882
- AWAT2: PMID 21811797, 22325619, 21593720, 20669107, 21637405, 22666242
- BBS9: PMID 21690072, 23239188, 22297684, 23042837, 23141309, 23141315
- BCL2: PMID 23330006, 20812891, 22406326, 20170747, 22585611, 20407780
- BCL2L1 (BCL2 like 1): PMID 20020266, 20097184, 24886943, 20858478, 19969075
- BTF3P11: PMID 23743293, 23743293, 23697945, 23697945, 24661219
- CASP3: PMID 22023962, 22124574, 20237828, 20097795, 20465405, 22378043
- CASP9: PMID 21283687, 20079345, 22406326, 24682227, 22326499, 20644519
- CBL: PMID 22031624, 23431354, 22193206, 22318764, 23055538, 24030937
- CCK: PMID 21799189, 22786518, 23240772, 24314863, 24529672
- CCR2: PMID 20234092, 23091461, 23175698, 22575169, 22575169
- CD2AP: PMID 23215471, 22026845, 23473130, 21699291, 20867699, 23215177
- CD4: PMID 20977359, 24247668, 25095830, 24684398, 23171870, 24376569
- CDT1 (chromatin licensing and DNA replication factor 1): PMID 20955690, 22272768, 19949924, 23897240, 23897240, 24796860
- CEACAM1: PMID 21052086, 22117986, 21801665, 23869359, 22443121, 20534639
- CFB: PMID 24387423, 22143683, 24678617, 24578649, 24117231, 22540986
- CHST2: PMID 24964013, 23766864, 23055538, 23423727, 23750847, 23750847
- CNR1: PMID 23784345, 21037491, 24448467, 24448467, 24529672
- COX8C: PMID 22610476, 20127283, 22088416, 23757949, 22230466, 21192625
- CSF2: PMID 22016491, 22016491, 24890235, 24158247, 24158247, 22112784
- CSN2: PMID 22322381, 22659125, 23934432, 23747505, 20675420, 24016744
- CXCR1: PMID 24952539, 20379507, 20302318, 21696213, 22336912, 20683965
- CXXC1: PMID 21283687, 23526585, 22728710, 21389119, 23231452
- CYCS: PMID 21397646, 23586436, 21804961, 21388793, 22326499, 20644519
- CYGB (cytoglobin): PMID 21959528, 21194699, 24878114, 20837398, 20012362, 24560604
- CYP2B6: PMID 21329376, 21898498, 22469698, 23961363, 23961363, 20614720
- CYP2C8: PMID 22074769, 23446815, 23446815, 21898498, 22491424, 23436315
- CYREN: PMID 21991759, 22286342, 20960343, 20524518, 22083719, 23247816
- DDR2: PMID 23897561, 25003908, 19919628, 20531499, 23905401, 21672442
- DECR1: PMID 24440789, 21375241, 24372242, 20549031, 24140865, 22613176
- DLD: PMID 20887515, 24045158, 22574511, 19822905, 21811632, 22730906
- DSC2: PMID 20863645, 20060448, 22659125, 23747505, 22204701, 23104039
- EPHB2: PMID 22868447, 23583805, 20345352, 24151532, 22673299, 22311047
- EREG: PMID 20731461, 22225169, 23192419, 20198931, 23620259
- EVA1C: PMID 24079800, 23352367, 23767559, 22611409, 23677193
- F3: PMID 21480781, 23726751, 23305736, 22497530, 21945632, 24210929
- F9: PMID 21291542, 20333776, 21496136, 22045675, 22175791, 20202235
- FAAH: PMID 20802454, 21628499, 22750843, 20143779, 20862299, 23940628
- FBN1: PMID 23551290, 20493652, 22568049, 23001694, 21453539, 24718747
- FEZF1: PMID 22047146, 23514502, 22203371, 23758371, 21163907, 20428853
- FGF13: PMID 21696184, 20354742, 20354742, 21135413, 21835782
- FLVCR1: PMID 22914044, 23994585, 21420995, 23479393, 21873013, 20209409
- GALP: PMID 23736930, 21894768, 24123121, 20020764, 24260733
- GCG: PMID 24121364, 22226053, 22226053, 23624993, 23893303, 23893303
- GCK: PMID 21860764, 21586623, 21507188, 20844811, 20844811, 22087215
- GCLM: PMID 20061376, 21039417, 21672600, 23715506, 22918968, 23766864
- GCSH: PMID 23201723, 20298849, 23580052, 24462827, 24384145, 24148467
- GIP: PMID 23818981, 21977912, 21287292, 21543426, 24935932, 24078334
- GLP1R: PMID 22226053, 24148347, 21547512, 21547512, 21441444
- GPT: PMID 23583805, 22782327, 22011590, 21808535, 24941296
- GPX1: PMID 20446790, 24910983, 23339700, 22691934, 24816177, 20227746
- GSTK1: PMID 19850963, 22022436, 20574781, 20557447, 22998389, 22626544
- GYPE: PMID 21666065, 21666065, 21464924, 21464924, 21906668, 22031624
- HAMP: PMID 24044515, 24038040, 23108765, 21408141, 22610607, 22610607
- HBB: PMID 20096701, 21537769, 23618425, 23314583, 19725841, 21880233
- HEBP1: PMID 21857903, 24386516, 24386516, 20404090, 24298019, 21039417
- HLP: PMID 20133509, 20190184, 22469698, 22843569, 24984750, 24836897
- HMOX1: PMID 22083109, 23028657, 24467545, 23952781, 25002747, 21513726
- HSD11B1: PMID 20437682, 21094143, 20060862, 20668579, 22463806
- HSD17B6: PMID 24169088, 24169088, 24169088, 24169088, 24169088
- HSPA4: PMID 20372081, 20352459, 20104264, 21130154, 23628456
- IGFBP1: PMID 20920508, 20389106, 22983176, 22572547, 22443121, 22019750
- IGHV3-16: PMID 22175791, 21051083, 22687999, 22127296, 22127296, 24949552
- IGLL1: PMID 23282362, 25034345, 22871405, 20673645, 19464929, 24673208
- IGLL2P (immunoglobulin lambda like polypeptide 2, pseudogene): PMID 21217472, 23369038, 21317433, 22984822, 24505548, 24126646
- IGLL3P: PMID 22347278, 24134830, 22054699, 23809431, 24944776, 24495684
- IL10: PMID 21507007, 23029070, 22319198, 23434081, 23851615, 23351502
- IL13: PMID 22616072, 21143295, 23532801, 22301354, 19958315, 22557889
- IL1B: PMID 20637792, 23102243, 24749263, 20060862, 20060862, 23091461
- IL27 (interleukin 27): PMID 23039944, 23375450, 22112784, 23935693, 20039781, 22673299
- IL4: PMID 22107450, 24028723, 24100592, 24100592, 23103612, 24886943
- IL6: PMID 21770565, 20481931, 21561183, 22587242, 21405323, 23006077
- IMMP1L: PMID 22565678, 22268886, 23114348, 23006371, 20544007
- INS: PMID 23056376, 23077410, 23555604, 20594535, 24034570, 21520491
- IRF6: PMID 23143619, 19953420, 20847298, 20020266, 24508370, 21408141
- ISYNA1: PMID 20503171, 23028657, 20423716, 23275307, 22940262, 22885820
- KRT18 (keratin 18): PMID 24450481, 21745283, 23390034, 23390034, 22266604, 22266604
- KRT6B: PMID 23976923, 24150660, 22994761, 22074319, 21491681, 20721603
- KSR1: PMID 20685046, 23057555, 23444632, 21593813, 20606962, 24890955
- LDHA: PMID 23984368, 21677837, 22010217, 24606952, 23878818, 23339694
- LNPEP: PMID 24376562, 22558553, 23988609, 20194711, 19800773, 21975853
- LYZ: PMID 23902030, 20942540, 22963478, 23586436, 24657950
- MAPK3: PMID 20407780, 23572518, 22311047, 22253262, 21628093, 21628093
- MCL1: PMID 20812891, 20061376, 22918968, 23661004, 20858478
- MPO: PMID 22634010, 23964474, 24639884, 25061570, 22752270, 20720158
- MTR: PMID 20643041, 25071715, 21030361, 21071949, 22311213, 21942914
- NELFCD: PMID 21876719, 20694020, 24028723, 22673299, 23354406
- NFKB1: PMID 20020266, 20544007, 20416283, 19808087, 20232120
- NFKB2 (nuclear factor kappa B subunit 2): PMID 20503171, 23472850, 23275307, 20683965, 23091461
- NHS: PMID 20527590, 24345145, 22312650, 21475274, 20638890, 21711471
- NLRP1: PMID 22076894, 20857257, 20630911, 20727930, 22055850, 24000098
- NOC2L: PMID 20167448, 20547027, 21645600, 23410624, 21872081, 19880266
- NONO: PMID 21824865, 22332926, 21396389, 22986947, 24169088, 24529672
- NPHS1: PMID 23021009, 21665458, 20207721, 22230336, 23078879, 23088864
- NR4A3: PMID 21703853, 23798121, 23647117, 23123003, 23676391, 25046612
- OPTN: PMID 24465277, 23845086, 22112244, 21433044, 22575169, 23220477
- P2RY2: PMID 20231323, 20039957, 22974709, 22986947, 22383490
- PCNA (proliferating cell nuclear antigen): PMID 23899096, 22902588, 21135413, 20363854, 21985601, 23103612
- PDSS2: PMID 22289072, 20012362, 24736894, 23744808, 23744808
- PHETA1: PMID 22661200, 23522797, 22572547, 21890748, 23308384, 24126418
- PI3: PMID 23494966, 24050317, 23724654, 20602934, 20708359
- PITX1: PMID 22088186, 22914173, 20646716, 20198931, 22549495, 24623299
- PLAT (plasminogen activator, tissue type): PMID 23428998, 24276505, 23539415, 23539415, 22507835, 21301994
- PLXNA3: PMID 22947491, 23697458, 22747796, 21499993, 23351277, 23007374
- PMP2: PMID 20050637, 20201545, 19852450, 22334044, 21247073, 22878004
- POLA1: PMID 23514104, 20229703, 20578562, 22634572, 24620729, 23417333
- POTEM: PMID 21612737, 23330448, 23322261, 23826605, 20369117, 23330770
- PPIG: PMID 22469698, 24752503, 24148773, 22284482, 21130154, 20020268
- PR@: PMID 23133474, 22314512, 20950040, 20435114, 22634814, 23569262
- PRDX2: PMID 23270120, 22482564, 21042434, 20554495, 24111553, 21645015
- PTGS1: PMID 20429831, 21308296, 24335235, 20688263, 20170747, 24027742
- PVALB: PMID 20096701, 23902030, 20133658, 20640997, 23586436, 22229548
- REG3A (regenerating family member 3 alpha): PMID 24232049, 22171705, 23914804, 19944893, 21149351, 20552548
- REXO1L1P: PMID 19537930, 24038001, 23339700, 22691934, 21956867, 24816177
- RIPK1: PMID 22918968, 23046676, 24440347, 24440347, 23744808, 23272189
- RNASEH2A: PMID 23363429, 22918968, 23811004, 24007882, 20363829, 20363829
- ROS1: PMID 24793116, 23583805, 23130894, 24440789, 22406326, 20166895
- RPL22: PMID 22082396, 22082397, 21644809, 23895448, 24798816, 24377393
- RUNX2: PMID 21119748, 24785038, 22330451, 20457303, 23869359, 22443121
- SERPINF2: PMID 20609544, 20547027, 22574511, 21081292, 23313622, 24606952
- SETD2: PMID 21316383, 22902588, 21576378, 21985601, 22610607
- SLC17A5: PMID 21787682, 20446076, 24840496, 24991758, 22547184, 23842934
- SLC25A16: PMID 24905835, 22356356, 21187133, 20832470, 22204701, 24480534
- SLC25A20: PMID 20052997, 23829929, 23384127, 21898498, 21637405, 23201725
- SLC26A1: PMID 21039417, 23863315, 24631341, 22952936, 24552538
- SLC52A2: PMID 23200183, 19479331, 24992932, 21898498, 23139121, 24104199
- SLC7A1: PMID 22781444, 23339700, 21956867, 24816177, 20355050, 22484925
- SNRPB: PMID 20053545, 21703853, 21185054, 24827183, 21644573, 21882546
- SOD1: PMID 23676846, 24624329, 23728527, 23166697, 19660437, 21130831
- SPRR2A: PMID 24624870, 21644573, 22301354, 21919343, 19728789
- SULT2A1: PMID 24359870, 21898498, 22150578, 24179283, 23308384, 20929351
- TAOK1: PMID 23434081, 23851615, 23166834, 20858478, 20232120
- TLR4: PMID 23554142, 23554142, 21784973, 24851022, 24851022, 23260383
- TNF: PMID 20356852, 24674274, 19953420, 21593677, 21593677, 23848220
- TP53: PMID 20170747, 21545224, 21529996, 24061039, 24886943, 22222558
- TRAPPC9: PMID 24145658, 22797086, 21353191, 22435972, 21185051, 20627561
- TRIP10: PMID 23894158, 20821597, 22407168, 22407168, 23055538, 24104197
- TXN: PMID 20637602, 23743293, 21174485, 24028565, 24119161, 24011717
- UBL4A: PMID 21441392, 21441392, 22359725, 21784438, 21975853, 19728789
- USO1: PMID 21480754, 23146594, 21346970, 22041468, 20416291, 23575049
- VEGFA: PMID 21463529, 23891771, 22944728, 21316383, 23869359, 21135413
- VIP: PMID 20446024, 24878237, 24278214, 21831413, 22626544
- WWOX: PMID 24970954, 21969773, 22592105, 23459777, 23676412
